Organism: Homo sapiens
Source: miEAA, NPInter precursor

microRNAs (1):
- hsa-mir-29c

microRNA set: ANKRD46
